Organism: Xenopus tropicalis
Source: Xenbase phenotype annotations

Genes whose perturbation gives this phenotype (1):
- ccdc174 (coiled-coil domain containing 174): morpholino injection PMID:17112317

Phenotype: abnormal central endoderm morphology
Any unspecified morphological anomaly of the central endoderm, such as, for example, abnormal shape or colour.
Identifier: XPO:0102187
Synonyms: abnormal morphology of central endoderm
